Organism: Danio rerio
Source: Alliance of Genome Resources curated wild-type expression
Aspect: zebrafish anatomy

Genes expressed here (1):
- myh6 (myosin, heavy chain 6, cardiac muscle, alpha): (Segmentation:26+ somites, RNA in situ) PMID:32494702; (Segmentation:26+ somites, RNA in situ) PMID:25403653; 5 more

Structure: presumptive atrium primitive heart tube
Multi-tissue structure that is part of the primitive heart tube and will become the cardiac atrium.
Identifier: ZFA:0001721
Parent terms: is a anatomical entity; is a multi-tissue structure; part of primitive heart tube
